Organism: Homo sapiens
Source: Enrichr library Rummagene transcription factors
Set type: gene sets mined from supplementary tables of open-access papers
Resource: https://rummagene.com/

Genes (627):
A4GALT, ABCA1, ABCC1, ABHD4, ABLIM1, ACADM, ACP2, ACTN1, ACTR3B, ACTR6, ACVR1, ADAMTS9, ADCY4, ADCY9, AGFG2, AJUBA, AKAP12, ALG6, ALG8, ALKBH8, ANAPC7, ANGPTL4, ANO10, APBB2, APOL1,
APOL2, APOL3, APOL4, AQP1, AQR, ARAP3, ARHGAP10, ARHGAP24, ARHGAP35, ARHGEF17, ARHGEF28, ARHGEF37, ARSJ, ASPM, ATOH8, ATOSB, ATP6V0D1, BACE2, BCAR3, BCL9L, BCOR, BEND3, BMP1, BMP4, BMX,
BOK, BRCA2, BRI3BP, BRIP1, BST1, C1GALT1C1, C1QTNF1, C1QTNF5, CADPS2, CALHM2, CALHM5, CAPNS1, CARD10, CCDC28B, CCNA2, CCNB2, CCNC, CCNE1, CCNF, CCT4, CCT6A, CCT8, CD276, CD302, CD34,
CD59, CD63, CD93, CDC42EP4, CDC42EP5, CDCA3, CDH5, CDIPT, CDK1, CDKN2A, CDKN2B, CDR2, CENPF, CENPL, CENPP, CENPW, CEP135, CEP152, CEP78, CETN3, CHCHD7, CHST10, CIP2A, CISD2, CKAP2,
CKAP2L, CKAP4, CKAP5, CKS2, CLEC1A, CLIC4, CNIH1, COL4A1, COPS3, COXFA4L2, CPAP, CPD, CRLF3, CSGALNACT1, CTDSP1, CTDSP2, CTNND1, CTNS, CTSD, CYB5D2, CYCS, CYTL1, DAB2IP, DBF4, DCP2,
DCUN1D3, DDAH1, DDR2, DEAF1, DENR, DHFR, DHFR2, DHRS3, DHX32, DKK3, DLAT, DLST, DNAAF10, DNAAF2, DNAAF9, DNAH14, DNAJC2, DNAJC5, DOCK9, DRAM1, DSCC1, DTX3L, DYSF, DZIP3, ECD,
ECHDC2, EDEM1, EDEM2, EEF1E1, EFCAB14, EHD2, EIF4G1, ELL2, ELMO1, ELOVL6, ELP4, EMCN, ENAH, ENG, EPHA2, EPHB4, EPHX1, ERG, ERLIN1, ESPL1, ETS2, EXOSC2, FABP4, FAM107A, FAM110D,
FAM133A, FAM133B, FAM216A, FAM43A, FANCI, FASTKD3, FBLN1, FBN1, FBXL2, FBXW5, FBXW8, FES, FIGNL1, FNDC3B, FOXP1, FOXRED1, FYCO1, GBE1, GBF1, GEMIN2, GIMAP8, GLB1, GMNN, GMPS, GNAI2,
GNL2, GOLGA5, GPATCH11, GPR107, GPR157, GPR4, GRK5, GSN, GTF2H2, GTF2H2C, GTF2H2C_2, GTPBP4, GUF1, H2AZ1, H2AZ2, HAUS3, HERPUD2, HEXB, HIF1A, HLTF, HMGB2, HMGB3, HMGN1, HMGN2, HNRNPDL,
HNRNPL, HNRNPR, HOMER3, HRCT1, HS1BP3, HSD17B2, HSPA12B, HTRA1, HYI, IGF2BP3, IGF2R, IL17RC, IMMT, INCENP, IP6K1, IQCK, IRAK2, ITGB3, ITGB5, ITM2B, JDP2, KANK3, KATNIP, KCTD21, KDELR3,
KDM1A, KHDRBS1, KHNYN, KIAA1671, KIF13B, KIF14, KIF24, KIF2C, KIFC1, KLF3, KLHL5, KLHL9, KNSTRN, LAMP2, LARP7, LASP1, LBR, LDHB, LDOC1, LGALS1, LIAS, LIMS2, LIN9, LIPG, LOXL2,
LPCAT2, LRPAP1, LRRC32, LRRK1, LRWD1, LSM2, MAFB, MAGED2, MALL, MAP1LC3A, MARCKSL1, MATR3, MBLAC2, MBTPS1, MCAM, MCM2, ME3, MED7, MELK, METTL18, METTL21A, MFRP, MGAT4B, MGLL, MGST1,
MID2, MIS18A, MMRN2, MMS22L, MND1, MPDZ, MPRIP, MPZL2, MRPL32, MRPL39, MRPL42, MRPS22, MRPS6, MSH2, MT1X, MT2A, MTAP, MUTYH, MYCT1, MYD88, MYO10, MYO1C, MYO1E, NAA15, NAA35,
NACC2, NAE1, NCAPH, NCEH1, NDUFB5, NEK7, NFE2L1, NFE2L2, NFIA, NHERF2, NHSL1, NINJ1, NIPAL2, NMRK1, NOAZFP, NOL11, NOMO1, NOMO2, NOMO3, NOP58, NOPCHAP1, NOTCH4, NPAT, NRP2, NTN4,
NUAK1, NUCB1, NUFIP1, NUP107, NUP155, NUP160, NVL, OPTN, ORC5, OXNAD1, P2RX4, P2RY2, PA2G4, PAICS, PAK1IP1, PAQR4, PARD3, PARP9, PBXIP1, PCDH1, PCDH12, PCDHGB4, PCDHGB7, PCYT1A, PDE7A,
PDHA1, PDIK1L, PDXP, PGF, PHLDB2, PI4K2A, PIK3C2A, PIP4P2, PIP5K1C, PLA2G15, PLA2G4C, PLAUR, PLD2, PLEKHG5, PLS3, PLXND1, PNPLA6, PNPT1, POFUT4, POLD3, POLE2, POLR1E, POLR2D, POU2F1, PPAT,
PPHLN1, PPIC, PPIG, PPL, PRIM2, PRIMPOL, PRKAA1, PRKAB1, PRKACA, PRKCE, PRPF38A, PSMA1, PSMA4, PTGER4, PTGS2, PTPN12, PTTG1, PTTG2, PTTG3P, PVR, PXDC1, PYGL, RAB11FIP5, RAB22A, RAB3D,
RAB6A, RAB6C, RAB6D, RACGAP1, RAD18, RAD21, RAD54B, RALGAPB, RBBP4, RBBP5, RBBP8, RBCK1, RBL1, RBM12B, RBMX2, RCL1, RFC5, RFXAP, RGS3, RHOB, RHOBTB2, RNF185, RNPS1, ROBO4, RPA2,
RPAP3, RPRD1A, RPS26, RPS26P11, RPS6KA2, RRM1, RRP1, RSL1D1, RUVBL1, RXRA, S100A10, S100A11, S1PR3, SAMD4A, SAP30, SAT1, SCAMP2, SCN1B, SCPEP1, SEC14L1, SEC14L2, SEC24D, SELE, SEMA3F, SEMA3G,
SERBP1, SF3A3, SF3B3, SH3RF3, SH3TC1, SHANK3, SHE, SIK2, SKA3, SKP2, SLBP, SLC20A2, SLC25A17, SLC30A1, SLC38A10, SLC38A2, SLC39A14, SLIRP, SLTM, SMAD1, SMARCA4, SMC3, SMC4, SMTN, SMURF2,
SNAI2, SNRK, SOX7, SPRYD3, SQSTM1, SSH1, SSH3, ST3GAL1, ST7, ST7L, STAT6, STEAP1, STEAP1B, STMN1, STOM, SUGP2, SUPT16H, SURF4, TACC3, TANC1, TAOK2, TAP1, TBC1D31, TBC1D9, TCOF1,
TDP1, TECPR2, TEDC2, TEK, TEX2, TFAM, TFAP4, TFDP2, TGFB2, TGFBR2, THBS1, THSD4, THUMPD2, TICRR, TIE1, TIPIN, TLN1, TM9SF1, TMA16, TMED10, TMEM171, TMEM184B, TMEM217, TMEM217B, TMEM255B,
TMEM88, TNPO3, TOMM5, TP53, TP53INP2, TPP1, TRAFD1, TRAM1, TRAM2, TRIM33, TRIM8, TRIP10, TRIT1, TRMT11, TRMT5, TRPV4, TSEN15, TSEN2, TSHZ1, TSPAN14, TTI1, TUBB, TULP3, TXNDC15, UBE2Z,
UBE3D, UBXN2B, ULBP1, ULBP2, ULBP3, UQCRH, UQCRHL, USHBP1, USP31, UTP18, UTP6, VAMP5, VAT1, VEGFA, VEGFC, VHL, VSIG10, WASF3, WDR12, WDR62, XRCC6, YAE1, YEATS4, YIPF5, YPEL2,
ZBTB24, ZBTB35, ZC3H12C, ZC3H7B, ZC3HC1, ZDHHC5, ZFYVE1, ZFYVE21, ZKSCAN3, ZKSCAN4, ZNF267, ZNF280C, ZNF469, ZNF551, ZNF639, ZNF836, ZNF841, ZNF880, ZNFX1, ZNG1A, ZNG1B, ZNG1C, ZNG1E, ZNG1F, ZSCAN12,
ZSCAN21, ZSWIM8

Set: PMC7529806-41467 2020 18638 MOESM7 ESM.xlsx-Supplementary Data 4-Supplementary Data 4 TG Of EPAS1 EPAS1
Study: PMC7529806
